alcohol dehydrogenase (NADP+) activity (GO:0008106)
Caenorhabditis elegans, WormEnrichr library GO Molecular Function AutoRIF Predicted zscore

Set type: genes predicted for the term from their co-expression with genes already linked to it

Genes (200):
aagr-2 AC3.5 acdh-9 acds-10 acer-1 acl-7 aco-2 acox-1.1 acox-1.4 acs-14 acs-5 act-5 adk-1 ads-1 adt-2 alh-1 alh-3 alp-1 ampd-1 anmt-2 apy-1 asp-2 asp-3 asp-5 atn-1
B0303.11 bas-1 bcat-1 bckd-1B best-14 C05D12.3 C05D2.8 C18B2.5 C23H3.2 C26B9.5 C32F10.8 C46G7.2 cept-1 cgr-1 clec-160 clec-56 clec-63 cpr-4 cpr-5 csq-1 ctl-2 ctsa-3.1 daf-22 dct-6 del-6
dhcr-24 dhs-28 dhs-3 dlat-1 dlst-1 dsc-4 ech-5 eelo-2 elo-1 elo-2 ent-7 eppl-1 erm-1 etfa-1 exc-15 F09B12.3 F09E5.3 F32D8.12 F35C8.5 F38B6.4 F46H5.7 F56F10.1 far-8 fard-1 fat-4
fat-6 fbxa-72 fce-1 fshr-1 gas-1 gba-1 gcp-2.1 gcst-1 gdh-1 ges-1 gldc-1 glt-1 gly-8 got-1.2 gpd-2 gpd-3 gpdh-3 gsnl-1 gst-26 gst-27 gta-1 haao-1 haf-4 haf-9 hpd-1
hphd-1 hpo-34 hrg-11.3 hum-8 idhg-2 inx-16 ipgm-1 itx-1 K02D10.1 K02F3.2 K09E2.3 K12H4.7 kat-1 kola-5 lbp-6 ldp-1 lec-1 let-754 lev-11 lys-8 math-26 mccc-1 mct-3 mdh-1 mlc-1
mua-6 ncx-1 nep-17 nep-22 nhx-2 nrfl-1 nspg-13 nspg-6 nspg-7.1 oatr-1 papl-1 pcp-1 pcp-2 pcp-3 pept-1 pes-9 pgm-1 pgm-2 pgp-3 pho-1 pmp-2 pmp-5 pmt-1 pmt-2 ptr-14
ptr-24 pyc-1 R07E3.1 R09H10.5 R10H10.3 rack-1 rhr-1 rps-11 rps-20 rps-3 rps-3A rps-4 scav-1 smd-1 smp-2 spig-11 spin-1 spl-1 sptl-1 srdh-1 strt-10 T08B1.1 T21C9.6 T21H3.1 tald-1
tba-4 tdo-2 tkt-1 tmem-135 tpi-1 ttr-18 tyr-1 ugt-17 unc-27 vha-11 vha-6 W10C8.5 xdh-1 Y32F6A.4 Y37D8A.2 Y43C5A.2 Y54F10AM.8 Y69A2AR.18 Y7A5A.1 zipt-2.1 ZK1320.3 ZK1320.9 ZK1321.4 ZK593.3 zmp-4
